Organism: Homo sapiens
Source: ChEA3 tissue library, colon
Content: genes co-expressed with the factor in samples of this tissue

Co-expressed genes (300):
HDAC2, EEF1E1, SOCS4, GPN3, DCUN1D5, NOL11, MTHFD1, HAUS2, POLE2, ANAPC10, PSMD2, OGFOD1, SDAD1, EXOSC3, GLRX2, MRPL44, OSGEPL1, ZNF786, HNRNPC, PRMT3, BLOC1S2, MIX23, DDX20, LLPH, CWC22,
PLRG1, ADRM1, SNRNP40, GTF2E1, NDC1, MRFAP1L1, CKS1B, SPRTN, CDADC1, POLR2D, UBE2C, TIMM8A, NIP7, PTRH2, CHAC2, RP11-474G23.1, INTS4, METTL5, CTC-487M23.8, SARNP, TATDN1, SAAL1, ELOC, DUS4L, C1D,
TBC1D31, RAD51B, RHEB, ECD, ASCC1, ABHD13, ZNHIT6, HSPA9, NELFCD, MRPL36, TOP3A, SBDSP1, C11orf98, PIBF1, PDCL3, ZW10, GDF9, TTLL4, OLA1, SUPT3H, NABP2, H4C5, MELK, POLR2K, TBP,
HIKESHI, SRPRB, CHCHD6, ORC3, PIK3R4, ZNG1F, PEX14, POLR1C, OTUB1, DNAJC24, MRPL40, ARL3, RIT1, RPA3, NAA16, SNAPC2, PFDN4, RPP38, CDK8, CPSF4, PRKAR1B, JSRP1, AL358852.1, GTF3C5, DUSP12,
SLIRP, GTPBP8, FKBP3, ARL6IP6, METAP1, RP11-475E11.9, TMLHE, SAP30, SLC25A15, MRPL19, IFT46, CHLSN, GCFC2, LSM6, C1orf52, TIGAR, H4C15, CDC37L1, TPM3, TSLIG1, SNX8, RNF25, CHCHD3, AIFM2, ZNF232,
METTL14, GAR1, NIF3L1, UBE2T, DTNBP1, SYAP1, CPSF3, TUBGCP5, STOML2, PBDC1, TTC33, C10orf95, RPS26, NUP62CL, MAGOH, TBCA, C2orf76, PSMD4, COX20, H4C8, ATF1, UBALD1, RP11-449H3.3, SDHAF3, POMK,
GATB, MRPL11, METTL15, CAMTA1, MPV17, ADGRF3, RAD51C, ALKBH3, TMEM69, HAUS7, IPO11, UBE2L3, ALG9, EMC4, PSTK, TMEM187, C12orf43, ACTL6A, BFAR, DFFB, RP11-196G11.1, UBE2V2, MTFR2, MORN2, PSMD10,
PEDS1, GMCL1, CCDC134, TTC9C, GARIN5A, RP1-34B20.21, MIPEP, POLR2I, DNAJC19, PRPF40A, UBE2E2, NSUN2, GJB7, ZFR, FXYD5, TMEM185B, RPL23AP82, UQCC6, TFB2M, ATP5PF, ZNRD2, MRPL33, UTP23, ACP1, DYNLRB1,
CTD-2583A14.10, BRIX1, IMMP1L, DMAC1, MRPL57, AK8, DCUN1D1, SSBP1, RNF216, NUP54, TTC17, H3C8, LSM3, PMF1-BGLAP, RPF1, RBIS, MAGOHB, RPP30, ENY2, ENOPH1, ZNF346, DR1, RFC5, COMMD10, EIF2B1,
METTL13, MFSD8, UBL4A, COA4, RP11-446E24.4, ELP4, ZP3, RBM34, MSL2, MCTS1, CISD1, DPY19L2P3, NDUFB6, OSGIN1, ABCC11, ATP6V1E1, CCNE2, SLC25A53, SS18L2, POLR3F, BCCIP, EIF4G2, RETREG3, CDCA3, KIF9,
LMAN2L, ATP6AP1, MRPL22, ERCC8, RAB7A, TIMM9, NDUFC2-KCTD14, TMEM70, PMS2P1, NOLC1, TXN, TMEM258, ALKBH1, POGLUT2, CARS1, PFDN2, UBQLN4, ZNF576, TRMT11, CAAP1, PSMB6, RP11-1134I14.2, NHP2, LIPT1, GNB1L,
KIAA1586, MRPL48, RBM48, ACYP1, HMGN3, COPS5, SEM1, ACTN4, SLC29A3, FSAF1, PIGF, CMTM7, EWSR1, SPA17, YARS2, TMBIM1, OTUD6B, GPHRA, TDRKH, PUS3, CCNT2, SLC35E2A, C1orf74, BTD, PRPF19

Transcription factor: E2F6 (E2F transcription factor 6)
